closure of optic fissure (GO:0061386)
Danio rerio, FishEnrichr library GO Biological Process GeneRIF

Set type: genes linked to the term through PubMed papers that mention both

Genes (12):
- bcl6aa (BCL6 transcription repressor aa)
- fadd (Fas associated via death domain)
- gdf6a (growth differentiation factor 6a)
- ihha (Indian hedgehog signaling molecule a)
- ihhb (Indian hedgehog signaling molecule b)
- lmo2 (LIM domain only 2 (rhombotin-like 1))
- pax2a (paired box 2a)
- sfrp1a (secreted frizzled-related protein 1a)
- sfrp5 (secreted frizzled-related protein 5)
- shha (sonic hedgehog signaling molecule a)
- sox11a (SRY-box transcription factor 11a)
- sox4a (SRY-box transcription factor 4a)
